Organism: Homo sapiens
Source: Harmonizome dataset ChEA Transcription Factor Targets
Set type: transcription factor
Association: target gene-transcription factor associations from low-throughput or high-throughput transcription factor functional studies
Measurement: association by data aggregation

Genes (1377):
AARS1, AASDHPPT, ABCE1, ABCG2, ABHD14A, ABHD17C, ACADM, ACADS, ACADSB, ACAT2, ACD, ACKR4, ACO2, ACP6, ACTG1, ACTR6, ACYP2, ADAMTS4, ADAR, ADGRA2, ADHFE1, ADO, ADPRH, ADRB2, ADSL,
AFG1L, AFMID, AGPAT1, AHCTF1, AHCYL2, AHI1, AIMP2, AJM1, AKAP19, AKAP3, AKAP8, AKAP8L, AKR1B1, AKT1S1, ALDH2, ALDH3A2, ALG3, ALG8, ALG9, ALKBH3, ALKBH8, AMDHD2, AMFR, AMMECR1L, AMZ2,
ANAPC10, ANGEL2, ANKMY2, ANKRD13C, ANKRD16, ANKRD37, ANKRD39, ANKRD52, ANP32A, ANP32B, AOX1, AP2B1, AP2M1, AP3D1, AP4M1, APC, APIP, APOA1, APOA2, APOBEC1, APOBEC3B, APOC1, AQP3, AQP9, ARF4,
ARF6, ARHGAP12, ARHGEF7, ARIH2, ARL2, ARL5C, ARL6, ARMC5, ARMC6, ARMC8, ARMCX2, ASH2L, ASS1, ATAT1, ATF3, ATF4, ATG4D, ATG7, ATP1B1, ATP2C1, ATP5F1B, ATP5IF1, ATP5MC1, ATP5ME, ATP5MG,
ATP6V0B, ATP6V0C, ATP8A1, ATP9A, ATPAF1, ATRAID, ATXN7, AURKA, AVPI1, AVPR1B, B3GALT4, B3GALT6, B3GNT2, B4GALNT1, B4GALT2, B4GALT3, B9D1, BABAM2, BAIAP2, BANP, BASP1, BAX, BCAM, BCAR1, BCAS2,
BCAT2, BCCIP, BCKDHA, BCL2A1, BIVM, BLZF1, BMERB1, BOK, BPGM, BRAT1, BRD2, BRD8, BRSK1, BSCL2, BTN2A2, BZW2, C12orf43, C12orf60, C17orf75, C20orf96, C2CD2L, C2CD5, C2orf76, C5orf15, CA5A,
CAD, CADPS2, CALB2, CALCOCO2, CAMK2N1, CAMLG, CAPN2, CATSPERG, CBX3, CBX5, CCAR1, CCDC116, CCDC12, CCDC124, CCDC125, CCDC77, CCDC97, CCHCR1, CCNL1, CCNQ, CCNT2, CCR4, CCT6A, CCT6B, CD1D,
CD2BP2, CD37, CD3E, CD68, CD80, CDC14B, CDC23, CDC45, CDK4, CDK5RAP2, CDKL3, CDS2, CEBPZ, CENPL, CENPP, CEP15, CEP20, CEP95, CETN3, CFAP68, CGAS, CHCHD1, CHRNE, CILK1, CIRBP,
CKB, CLK1, CLK2, CLK4, CLPB, CLTA, CMTM1, CNOT6, CNTD1, COA3, COA4, COA7, COG4, COG8, COL1A2, COL4A2, COMMD4, COMMD9, COPA, COPS2, COPS3, COPS5, COPS6, COQ6, CORO2B,
CORO7, COX20, CPEB4, CPSF4L, CR1L, CRADD, CRAT, CREG1, CREG2, CRIPTO, CRKL, CRLS1, CRPPA, CRYL1, CSNK1A1, CSTF1, CSTF3, CTBP2, CTC1, CUEDC2, CUL7, CUX1, CWF19L2, CYB561A3, CYB561D2,
CYB5R5, CYP27B1, CYP4F3, DACT2, DAG1, DALRD3, DARS2, DAXX, DBI, DBR1, DBT, DCAF10, DCTN6, DCUN1D5, DDR2, DDX17, DDX19B, DDX25, DDX3Y, DDX5, DDX54, DEAF1, DEDD, DEPTOR, DESI2,
DGKA, DHDH, DHPS, DHX15, DHX35, DIDO1, DKK3, DLEU7, DLGAP5, DLL1, DNAI7, DNAJA3, DNAJB5, DNAJC1, DNAJC15, DNAJC22, DNAJC5, DNAJC7, DNAJC8, DOCK4, DOHH, DOLK, DONSON, DPAGT1, DPH3,
DPM1, DRC8, DRC9, DSN1, DTD2, DTL, DTX3L, DUS3L, DUSP12, DUSP3, DYNC2H1, DYNC2I2, E2F3, E2F4, EAPP, ECE2, ECEL1, ECH1, EEF1A1, EEF1B2, EFHD2, EFS, EID1, EIF1AX, EIF2B4,
EIF3A, EIF3B, EIF4A1, EIF4A2, EIF4G2, EIF5, EIPR1, ELAVL2, ELK4, EMC10, EMG1, EMILIN1, EMP2, ENAH, ENKD1, ENO1, ENSA, ENTPD6, EPAS1, EPC1, EPHA4, EPHX3, ERAL1, ERCC1, ERH,
ETFRF1, ETS1, ETV1, ETV4, ETV5, EVC, EVC2, EVX1, EWSR1, EXOC3L1, EXOSC1, EXOSC2, EXOSC3, EXOSC5, EYA1, FAAP24, FADS2, FAHD1, FAM117A, FAM161A, FAM161B, FAM162A, FAM174C, FAM219B, FAM53C,
FANCL, FARSA, FASTKD2, FASTKD4, FBH1, FBXL19, FBXL22, FBXL9P, FBXO16, FBXO2, FBXO36, FBXO38, FBXO44, FBXO6, FBXO9, FDXACB1, FEM1A, FEM1C, FGB, FIRRM, FLNB, FMC1, FNBP4, FOLR1, FOXE1,
FPGS, FRS2, FRS3, FSAF1, FTL, FTSJ3, FYCO1, FYRD1, FZD7, FZR1, G2E3, G3BP2, GAA, GABPB2, GAD1, GAD2, GALK2, GART, GBF1, GCK, GCNT2, GDF3, GEMIN6, GET3, GGA2,
GGA3, GGT5, GID8, GLB1, GLIS3, GLOD4, GLYR1, GNA11, GNA13, GNAI3, GNAS, GNB1L, GNG3, GNL3L, GNPAT, GPA33, GPATCH4, GPBP1L1, GPD1L, GPR152, GPR176, GPR180, GPS1, GRIA2, GRIK5,
GRPEL1, GRSF1, GRWD1, GSG1, GSTA4, GSTO2, GSTT2, GTF2F1, GTF2F2, GTF3C2, GTF3C6, GTPBP10, H1-1, H1-2, H1-3, H2AC1, H2AC14, H2AC25, H2AC7, H2AC8, H2AJ, H2BC1, H2BC13, H2BC14, H2BC15,
H2BC27P, H2BC3, H2BC8, H2BC9, H3C1, H3C10, H3C3, H3C4, H3C6, H3C7, H3C8, H4C1, H4C11, H4C12, H4C16, H4C6, H4C8, HADHA, HADHB, HAGH, HAP1, HCFC1, HCN3, HDGF, HDHD2,
HDIP1, HDLBP, HELB, HEMK2, HEPACAM2, HES1, HES5, HEXIM1, HEXIM2, HIBCH, HIC2, HIF1AN, HINT2, HINT3, HIPK1, HIRA, HMBOX1, HMGA2, HMGB2, HMMR, HNRNPA1, HNRNPA2B1, HNRNPH1, HNRNPM, HNRNPU,
HOXA1, HOXA2, HOXA7, HOXB5, HOXB6, HOXD11, HOXD12, HOXD13, HOXD4, HOXD8, HRH3, HSPA4, HSPA9, HSPB1, HSPBP1, HTR5BP, HYAL1, HYAL2, HYPK, IDUA, IFIT2, IFITM2, IFITM5, IFNGR2, IFT80,
IGDCC3, IGFLR1, IGSF8, IK, IKZF5, IL17B, IL25, IL36R, IMP4, INA, INAVA, ING4, INSIG1, INTS3, INTS5, INTS7, INTS9, IP6K1, IPO9, IPPK, IQCE, ISCU, IST1, ITFG1, ITM2B,
IVD, JAKMIP1, JAM2, JMJD8, KARS1, KBTBD3, KCNA5, KCND2, KCNJ14, KCTD11, KCTD3, KDM3A, KDM6A, KIAA1328, KIAA2013, KIF11, KIF17, KIF1B, KIF20A, KIF21B, KIF26B, KIF5B, KIRREL3, KLC4, KLF16,
KLF9, KLK10, KMO, KPNA6, KRT86, L3MBTL2, LACTB2, LAMTOR2, LARS2, LCN2, LDHD, LEMD2, LENEP, LGTN, LIN37, LMAN2, LMLN, LMNTD2, LOC100505767, LOC102288414, LOC102723903, LPXN, LRRC2, LRRC27, LRRC41,
LRRN2, LRRN4CL, LRSAM1, LSM14A, LTAP1, LUC7L, LUC7L2, LURAP1L, LY6G6D, LY6G6E, LYRM2, MACROH2A2, MAN1A2, MAOA, MAP3K14, MAPK15, MARK2, MASTL, MATCAP1, MATR3, MC1R, MCL1, MCM4, MCM5, MCM7,
MCMBP, MDH1B, MED19, MED22, MED24, MED25, MED27, MEPCE, MESD, METAP2, METTL1, METTL17, METTL18, MEX3C, MFNG, MFSD8, MICOS13, MIF4GD, MIMS1, MIX23, MKKS, MKLN1, MKRN1, MLC1, MLF2,
MLLT6, MMP25, MMS19, MOAP1, MOG, MORF4L1, MOV10L1, MPDU1, MPHOSPH8, MPZL1, MRM3, MRPL1, MRPL15, MRPL17, MRPL2, MRPL24, MRPL33, MRPL37, MRPL40, MRPL43, MRPL46, MRPL47, MRPL48, MRPL50, MRPL51,
MRPS11, MRPS18A, MRPS18B, MRPS21, MRPS27, MRPS30, MRPS35, MRPS7, MRPS9, MRTO4, MS4A13, MSC, MSH6, MSX2, MTDH, MTF2, MTFR1, MTFR1L, MTMR2, MTO1, MTPAP, MTRF1, MTSS1, MVP, MYBPH,
MYDGF, MYG1, MYO1G, MYOZ1, MZT2A, NAA15, NAA16, NAGLU, NAMPT, NAP1L2, NARS1, NAT10, NAT14, NAXE, NCAPD2, NCOR1, NCSTN, NDC1, NDE1, NDRG3, NDUFA13, NDUFA2, NDUFA3, NDUFA6, NDUFA9,
NDUFAF3, NDUFAF7, NDUFB5, NDUFB8, NDUFC1, NDUFS1, NDUFS2, NDUFS7, NDUFS8, NEDD4L, NEIL2, NEK2, NEK8, NELFA, NELFCD, NENF, NET1, NEURL1, NEUROD2, NEUROG2, NFE2L2, NFYA, NFYC, NID2, NIP7,
NIT1, NKIRAS1, NKIRAS2, NKX3-2, NME7, NNAT, NOA1, NOLC1, NOP58, NOS1, NOTCH1, NPC2, NPHP1, NPM1, NPRL2, NPTX2, NR3C1, NRARP, NRTN, NSF, NSFL1C, NSL1, NT5M, NTN1, NUAK2,
NUCB1, NUCKS1, NUCLEOLIN, NUDCD2, NUDCD3, NUDT21, NUMA1, NUP188, NUP35, NUP50, NUSAP1, OARD1, OAS2, OCEL1, ODAD3, ODF2, OGFOD1, OIP5, ORC2, OSCAR, OVGP1, OXA1L, OXNAD1, OXT, P4HB,
PACC1, PAFAH1B2, PAGR1, PAK4, PANK4, PAQR9, PARD3, PARP11, PARP9, PATL1, PATZ1, PAX6, PBX1, PBX3, PCBP1, PCBP4, PCCB, PCDH17, PCDHA4, PCDHA5, PCDHB12, PCDHB13, PCDHB14, PCDHB17P, PCDHB18P,
PCDHB2, PCDHB3, PCDHB4, PCDHGA12, PCDHGA3, PCDHGA5, PCDHGA8, PCDHGA9, PCDHGB1, PCDHGB5, PCDHGB6, PCED1A, PCOLCE, PDCD2L, PDHX, PEBP1, PEF1, PELO, PER2, PERP, PEX12, PEX19, PFDN1, PFDN2, PFKFB2,
PGAM1, PGGT1B, PHB2, PHF12, PHF5A, PHF8, PHKB, PHPT1, PHYKPL, PIDD1, PIGL, PIGT, PIGU, PIGV, PITX3, PKIA, PKM, PLA2G15, PLA2G6, PLK4, PLOD1, PLPP7, PLRG1, PMF1, PMS2,
PNN, PNPLA2, PNRC2, POGLUT2, POLA1, POLD3, POLR1H, POLR2B, POMK, POT1, POU5F1, PPIH, PPIL2, PPM1G, PPM1J, PPP1R10, PPP1R11, PPP1R15B, PPP2R1A, PPP2R1B, PPP4R3A, PRCC, PRDM1, PRELID1, PRKAB1,
PRKCSH, PRKDC, PRR11, PRR14, PRRG4, PSENEN, PSMA3, PSMA6, PSMC5, PSMD1, PSMD8, PSMG1, PSMG3, PSPH, PSRC1, PTBP1, PTCD2, PTCH1, PTER, PTGES2, PTGFRN, PTMA, PTPA, PTPN18, PTPRS,
PUF60, PUM2, PUS3, PWWP2B, PYM1, PYROXD2, QARS, QKI, QTRT1, R3HDM1, RAB24, RAB25, RAB34, RAB5A, RAB6A, RABEPK, RABL6, RAD23A, RAD51B, RAD9B, RAF1, RAMP2, RANBP3, RANBP6, RAP2B,
RASSF5, RASSF7, RAVER1, RBAK, RBBP5, RBBP9, RBKS, RBM12B, RBM14, RBM3, RBM39, RBM4, RBM7, RBMX, RBSN, REST, RFNG, RFWD3, RGS14, RHBDD3, RHEB, RHOF, RHOV, RITA1, RLIM,
RMND5B, RNF121, RNF135, RNF168, RNF215, RNF32, RNF4, RNF5, RNMT, RNPC3, ROBO4, RPA2, RPAP1, RPF2, RPGR, RPL12, RPL13A, RPL15, RPL23A, RPL24, RPL28, RPL3, RPL35A, RPL36, RPL39,
RPL4, RPL5, RPL7A, RPLP2, RPS11, RPS14, RPS17, RPS18, RPS23, RPS27A, RPS6KA3, RPS9, RPTOR, RRM1, RRS1, RSPH1, RSPH9, RSU1, RTCA, RTL9, RTN1, RTP4, RUFY3, RUNX1, S100A13,
SAA3P, SACM1L, SAR1B, SART3, SASH3, SATB1, SCAP, SCD5, SCGB3A1, SCML2, SCNM1, SCRT1, SCUBE1, SCYL3, SDF2, SDF4, SDHB, SEC23B, SEC23IP, SEC24A, SEC24C, SELENOH, SELENOS, SEPHS2, SESN2,
SETD6, SF3B3, SFMBT2, SFPQ, SFTPD, SFXN1, SFXN3, SGO2, SGPL1, SH3BP1, SH3TC1, SHISA2, SIL1, SKA2, SKOR1, SLC10A7, SLC11A2, SLC18A3, SLC19A2, SLC20A1, SLC25A20, SLC25A36, SLC30A10, SLC30A3, SLC35B1,
SLC35E2B, SLC35F4, SLC37A2, SLC38A4, SLC39A11, SLC44A1, SLC5A11, SLC5A6, SLC61A1, SLC6A15, SLFNL1, SLIRP, SLMAP, SLX4IP, SLX9, SMAD7, SMARCD2, SMC4, SMOC1, SNAI3, SNAPC3, SNAPC5, SNCG, SNRNP200, SNRPD1,
SNTB2, SNX17, SOCS3, SON, SOX17, SOX30, SP1, SP3, SP9, SPAG16, SPAG8, SPATA24, SPATS1, SPC24, SPINK4, SPRED1, SPRY2, SPSB1, SPTBN2, SRRM2, SRSF1, SRSF7, SSC5D, SSR2, ST8SIA3,
STAG1, STK16, STX11, STYXL2, SUGP2, SUGT1, SUMO2, SUN2, SUPT5H, SUPT6H, SURF1, SURF2, SURF6, SUSD2, SYCE1L, SYNJ2BP, SYNPO2L, TAF12, TAFA3, TANGO6, TARS1, TARS2, TBC1D17, TBL1XR1, TBXAS1,
TCAM1P, TCEAL1, TCEAL8, TCEANC, TCF19, TCF4, TCF7, TCIRG1, TCOF1, TCP11, TDRD6, TEPSIN, TERF2IP, TFAP2A, TFAP2C, TFAP4, TGDS, TGFBRAP1, TGIF1, TH, THAP12, TICRR, TIMM21, TIMM22, TIPE2,
TK1, TLE3, TLNRD1, TMCO1, TMEM109, TMEM126B, TMEM131, TMEM138, TMEM17, TMEM208, TMEM214, TMEM242, TMEM253, TMEM263, TMEM62, TMEM67, TMEM69, TMEM80, TMEM9, TMPRSS7, TMX2, TNFAIP8, TNFSF4, TOLLIP, TOMM40L,
TOMM6, TOP2A, TOPORS, TPGS1, TPGS2, TPRG1L, TRAPPC12, TRAPPC6B, TRIM35, TRIM39, TRIM8, TRIP12, TRIR, TRIT1, TRMO, TRMT61A, TRPV2, TRUB1, TSLIG2, TSNAX, TSPYL1, TSPYL4, TSR2, TSSK3, TSSK6,
TTC27, TTC5, TTLL12, TTLL6, TUB, TUBA3C, TUBAL3, TUBB, TUBB2A, TUBB3, TUBB4B, TULP2, TVP23B, TWNK, TXNDC15, TYW2, TYW5, U2AF1, U2AF1L4, U2SURP, UBALD2, UBAP2L, UBB, UBE2B, UBE2L3,
UBE2Q1, UBL7, UBN1, UBQLN4, UBR1, UBR7, UBTD1, UBTF, UCP2, UFC1, UFD1, UIMC1, UNC13A, UQCRB, UQCRH, USE1, USF1, USP11, USP21, USP29, USP38, VBP1, VMA22, VMAC, VPS16,
VPS25, VPS29, VPS35L, VPS50, VPS52, WARS2, WASF3, WASHC3, WBP11, WBP1L, WDR35, WNT11, WSB1, WWC2, XBP1, XPA, XPO1, XRCC5, YBX1, YDJC, YKT6, YME1L1, YOD1, YWHAE, ZAR1,
ZBED4, ZBTB14, ZBTB35, ZBTB37, ZBTB38, ZBTB40, ZBTB44, ZBTB6, ZC3HAV1, ZCCHC18, ZCCHC3, ZCCHC7, ZCWPW1, ZDHHC16, ZDHHC7, ZFP62, ZFP64, ZFP91, ZFX, ZFYVE26, ZKSCAN5, ZMAT2, ZMYND10, ZMYND8, ZNF143,
ZNF146, ZNF189, ZNF207, ZNF263, ZNF274, ZNF277, ZNF280B, ZNF3, ZNF346, ZNF394, ZNF423, ZNF445, ZNF451, ZNF574, ZNF616, ZNF639, ZNF689, ZNF704, ZNF740, ZNF764, ZNF799, ZNF830, ZNHIT3, ZPR1, ZSWIM1,
ZWILCH, ZWINT

Set: ZFP42
ZFP42 zinc finger protein.  (NCBI Entrez Gene Database, 132625)
Link: http://www.ncbi.nlm.nih.gov/gene/132625
